Gene list: Venous malformation
Species: Homo sapiens
Database: Enrichr library DisGeNET
Set type: genes associated with a disease
Resource: https://www.disgenet.org

Genes (17):
- AGGF1 (angiogenic factor with G-patch and FHA domains 1)
- ANG (angiogenin)
- GLMN (glomulin)
- KRIT1 (KRIT1 ankyrin repeat containing)
- MAP3K3 (mitogen-activated protein kinase kinase kinase 3)
- NTRK1 (neurotrophic receptor tyrosine kinase 1)
- PECAM1 (platelet and endothelial cell adhesion molecule 1)
- PIK3CA (phosphatidylinositol-4,5-bisphosphate 3-kinase catalytic subunit alpha)
- PIK3CB (phosphatidylinositol-4,5-bisphosphate 3-kinase catalytic subunit beta)
- PIK3CD (phosphatidylinositol-4,5-bisphosphate 3-kinase catalytic subunit delta)
- PIK3CG (phosphatidylinositol-4,5-bisphosphate 3-kinase catalytic subunit gamma)
- PLG (plasminogen)
- RASA1 (RAS p21 protein activator 1)
- SLC2A1 (solute carrier family 2 member 1)
- STAT1 (signal transducer and activator of transcription 1)
- TEK (TEK receptor tyrosine kinase)
- VEGFA (vascular endothelial growth factor A)
